CDK11B (cyclin dependent kinase 11B)
Homo sapiens, KEA3, STRING library

Content: functional partners from STRING

Associated proteins (947):
RAD54L, HEXIM1, ANKHD1, HNRNPD, SUFU, LIG3, RPL8, CNOT1, KIN, PKIG, HNRNPDL, DAZAP1, EOMES, URGCP, MRFAP1, CPSF6, GTF2F1, CCNYL1, DNMT3A, RBM34, CDK9, DUSP23, HNRNPC, BBS10, GPATCH8,
JPT2, TRMT6, SLC25A11, HAUS4, CHODL, LGALS4, SMC4, SRSF5, PHF6, RRM1, POMC, CDK16, CDK2AP2, PLK1, TBC1D1, ACTR1A, ZC3HAV1, EVI5, PCNP, MYC, MXRA5, ARL4D, CNOT3, NOC2L, CSTF2T,
PNN, IP6K1, INCENP, MEF2D, CEP43, FKBP8, PPM1E, LENG8, CDKN2A, DYNC1H1, MKRN1, SNRPF, MED12, RCAN3, SUPT5H, JRKL, YEATS4, SF3A3, STAT4, GOLPH3, MEX3B, CDC5L, GGA1, WDR82, ESR1,
COL24A1, CDK1, LMO3, LMO1, CPSF3, TRA2B, ZFR, BCL2L1, CYB561D1, EIPR1, SERF2, LARP7, MCM3AP, PPP4C, AFP, MEX3C, ATP1A4, ZC3H8, IRF2BP2, CTR9, GRAMD2A, DYRK1A, AATF, ANAPC5, C8orf33,
PCNA, DDX46, ABCA6, SPRR3, PRKRA, CCNK, CCNH, EIF3B, EIF4B, SRRT, SDCCAG8, TRIP13, PSMA3, YWHAE, CSTF2, YWHAZ, KCNH5, NDUFAF4, DDX10, AP4M1, CAPZB, KRTAP1-5, TRMT1L, PI4K2B, TMPRSS11E,
RHEB, MED30, EIF3F, RAVER1, SRSF11, DCUN1D5, HINFP, TUBA4A, NFE2L1, RRM2, HNRNPA1, QKI, SRRM2, RAD17, FLT3LG, SUPT6H, USP28, NPY, NUP214, PANK2, DRC10, HIF1A, NONO, FOXP3, PTEN,
WAPL, GTF2A1, CASP3, CEP78, HAUS2, RANBP9, KCNH3, INO80D, NSF, CCNA2, CDC27, ATXN2L, PDPR, CKS2, ELL2, PHKG2, CSNK1G1, SAFB2, ZRSR2, MFAP1, TDP1, DCTN3, DNAJC2, FBXO4, PRPF38B,
MSH3, HAUS7, EIF2AK4, RTF1, PRPF19, SSRP1, CDK6, ENO1, STAG3, SBNO1, NRBP1, CCNB1, CDKN1A, CDKN2AIP, POLR2B, RBM26, HACD2, DDIT4, CHUK, CCNT1, CREB1, NCBP1, HTT, SMARCA4, LIG1,
SFN, ATP5IF1, SMAD3, GIGYF2, MAP3K10, U2AF2, U2SURP, STK24, NUP50, FBXO7, KAT7, CKS1B, CCNL2, CCNA1, UPF3A, TNFRSF8, NSMCE1, CABP1, CABYR, ALYREF, MED27, ORC2, ARGLU1, MKKS, G3BP2,
GSTM4, ASF1A, NAA20, PIK3C2G, ORC3, COQ6, PPM1D, DDX17, GBE1, DHX16, DYNLL1, DDX55, TMEM65, CCND1, GNL1, KCNH1, RALY, RAD54B, MED17, POU2F1, YTHDF2, PNKP, EIF4A2, CD80, NUP98,
PTMA, GATAD2A, SNRPD2, RRAGB, TRIR, ITGAE, DDX39B, ERCC3, CEP290, SNRNP40, DNMT1, AKAP9, NWD1, TCF7L1, NXF1, TRIM25, LIMA1, RCC2, APAF1, GABRD, YWHAG, SNRPE, YEATS2, SYMPK, SMC1A,
POLR2I, ANAPC10, CDC73, SMARCE1, C6orf58, G3BP1, FKBP1A, TLK2, SMG5, TIA1, CCNT2, GABPA, DNAJC11, CASP8, HNRNPK, SART1, SNCA, YY1, RNGTT, PPP4R2, NF1, DYRK2, KIF7, SPC25, CHCHD1,
PHOX2B, EIF2B5, OGT, SETDB1, ATP2A1, WDR4, CCNL1, CATIP, POLR1G, RAG2, UBE2C, ARL6, NFATC2IP, CCNY, ELOA, RPL11, CCNG2, PAFAH1B1, HEXIM2, TCEA1, DNAJC7, POLD1, CTNNBIP1, SNRNP70, CDC37,
TNK2, MAP3K11, ZC3H18, RPTOR, RRAGA, RBM17, SAP18, SRPK1, HSP90AA1, SNRPA, PUF60, CSNK1E, NME1, SMARCA5, SLC4A1AP, B4GALT2, HPS6, QRICH1, NASP, CTNNBL1, PIN1, CEND1, CDK11A, CTDP1, RAD23A,
CREBBP, AKAP17A, MCM5, PSG2, CENPS, IL4, CEP152, MPHOSPH8, SFPQ, TSC1, CEP76, MSH4, CEP135, DCHS2, CSDE1, DHX8, GLB1L2, PSG6, DDX5, HSPA14, CPSF2, SSU72, ULK3, ARMCX6, SDHB,
PTBP1, CHERP, KMT2E, ARL6IP4, CDC7, BRCA1, CEP70, E2F6, SUDS3, ADNP, ABI3, MRPL47, RPS6, PDS5B, DDX18, PBRM1, TMEM214, SZRD1, JTB, ZC3H13, PCBP2, SYNRG, TEN1-CDK3, REV1, OR5M3,
LMTK3, TENT4B, PLRG1, NECAP2, HIVEP1, PABPC1, EIF4G1, PPP1R10, SREK1, EMC1, GRAP, TMA7, SNRPB2, TCP1, GPKOW, METAP2, RBM8A, NEMF, AR, PACSIN3, TTI1, STARD7, DDX4, CDC34, EIF3E,
MORF4L1, FUS, TH, CD8A, CCNB3, UBE4B, ATP2C2, ZMIZ1, PPP2R1A, BIRC7, TARBP2, RRAGD, HAT1, TNS4, CDKN2C, HNRNPF, SMG6, MLH1, SRSF2, DFFA, PIM1, VDR, TUBGCP2, YWHAB, SNRNP35,
DPF2, DPEP1, AVPI1, MCM7, H1-0, SNRPC, LGALS3, KIFC1, ATM, WDFY3, HNRNPA2B1, POLDIP3, TMEM115, MSH2, RICTOR, SMARCC1, CFH, RFC2, UCK1, DDX56, CETN2, SAFB, CCND2, CNPPD1, B4GALT3,
DDX41, ZNF385D, CEP41, AURKAIP1, FNBP4, SRSF6, SLC36A1, YME1L1, SF3B1, CDK3, HNRNPUL1, SUGP1, UHRF2, A1BG-AS1, GNA13, EIF4A1, UTP25, XRCC1, WRAP73, ANKZF1, SHISA2, PRKACA, CCNQ, ZBTB48, ESRRA,
STEEP1, TUBB, SPDEF, KIF1B, MEX3D, CPAP, SHMT1, HERC5, UBE2J2, CIT, CDK17, ANKLE2, SFI1, LONRF2, CHD8, RTF2, CLASP1, QTRT1, LUC7L3, TP73, TMEM143, PSMC5, PKN2, DRD1, CCAR2,
CDK4, CLNS1A, CDK15, ZNF221, COL27A1, STEAP3, UGT2B28, MRPS18A, RIOK1, GSTP1, RBM25, IL1R1, CHD1, INTS10, BAG3, HPGDS, C12orf57, NDE1, EIF4EBP2, RIOK2, SF3A1, PTTG2, CEP164, HRAS, TNFRSF1B,
RAD23B, LRRC47, RBM12, KDM3B, SHF, CSNK1D, SCAF8, SAP130, CDK5R2, H3-7, FLNA, CRNKL1, RBM27, NPM3, TMF1, CDK8, RBBP6, TMEM88, FBXW7, TP53RK, IWS1, PXN, MRPL54, IK, CDK2,
RAP1A, GTF2F2, CSNK2B, DYNC1I2, PHF3, HAUS3, TPD52, PUM1, ANKRD44, ODF2, SPAST, IL2, JUN, IFNG, PTCRA, TUBG1, KIF27, USB1, CABLES1, STT3A, EIF4G2, MEPCE, TBX21, TUBB4A, HMGCL,
CEP72, DET1, TGM2, SNRPB, SUPT4H1, PAK1IP1, EIF4E3, GLI1, CDC23, TOE1, HCFC1, NACC1, CEP250, NMRK2, UBL7, TCOF1, TSR1, NSMCE3, CACTIN, LUZP1, POGZ, BDNF, TMEM160, KCNH4, YTHDF3,
ALMS1, RNF20, THOC5, PTPN2, SLC25A33, KCNA1, MAPRE1, CYCS, SCMH1, OFD1, CCP110, HAUS8, CBFB, DDX49, CDK12, MAU2, SMC2, FUBP1, MNAT1, B4GALT1, PCF11, CUL2, TULP3, RBM5, PPIL2,
MMP21, LONP2, ANAPC1, MYO15A, UIMC1, WDR46, KHDRBS1, SUPT16H, GMPS, DFFB, PPP4R3B, DDX50, DNAJC17, CCDC124, NDUFA8, RBM15B, SNRPA1, GABRR3, DEK, DIDO1, PDE6G, PDS5A, NUP62, C19orf53, UBTF,
U2AF1, DDX6, SUV39H1, ELAC2, PAK1, RABIF, MYCL, RNF114, HAUS1, AS3MT, HSPA1A, SLC36A4, GNA12, PRPF40A, ID3, SUGT1, HAUS6, PES1, DDX3X, LEP, DNAJC8, C1QBP, MED24, KLK8, DVL1,
SRSF1, DDI2, TIAL1, TUBA1A, PPARGC1A, PCNT, CNOT2, XAB2, CUL1, BGLAP, MCL1, TUBB4B, SMG1, MED25, CIAPIN1, DCTN2, PCM1, SHMT2, PAPOLA, CHD4, EIF4E, NBPF1, POLR2A, PLOD1, YWHAQ,
FGF19, EIF1, EIF3J, RANBP3, AP3D1, SNW1, SUZ12, GINS4, SLC1A7, PTTG1, PSMB6, NOL12, PHAX, PITHD1, ANAPC7, GRIN2B, EIF2S3, ILKAP, JRK, IGHMBP2, PRKAR2B, C21orf91, THRAP3, EIF4EBP1, DLGAP5,
UBE2E2, RRP15, RPS15, CDK7, UQCC1, ORC5, SULT1E1, MED4, FOXK1, FBXW8, RAD21, COPS5, SRSF4, NEK2, HNRNPM, TIGD2, CDK14, KIF11, TUBGCP6, XRN2, ATP2A2, SCYL3, SETD1A, PISD, CDK18,
EIF3C, CNTRL, MYO10, CEP131, CEP57, MED15, SIAH2, KPNA1, PCBP1, RNPS1, MAPK4, SENP3, VEZF1, NBPF12, CCDC77, PTPRZ1, PPM1G, MED10, REEP4, HSPA8, TSC2, BUD23, BCLAF1, USP10, API5,
MMP23B, SRSF9, UPF1, CEP192, PRSS33, POLD3, SF1, LIMD2, GTF2E2, CDK13, COQ5, PLK4, SAP30BP, OGFR, DHX37, PSG4, UBC, CKAP5, NIPSNAP2, RRP1B, MNT, MTOR, TASL, NKRF, GTF2E1,
PSMA8, DDX21, VRK1, DDX39A, MED1, PRPF39, E2F2, DDX28, LEO1, TCEA2, GNB1, IDH3G, HDAC1, HSPA9, UBAP2L, DNAJC16, ZC3H4, MICAL2, INS, MAEA, WDR70, SRSF3, CDK5RAP2, POP4, WAC,
PHB1, GGA2, LYPLA2, RRAGC, EYA3, PAXIP1, MARK2, LRMDA, YTHDF1, MLST8, NINL, CSNK2A2, MYCN, CPSF7, KIF23, HNRNPU, VRK2, LMO2, PSMD7, RAPGEF1, HASPIN, MCM4, HSPA13, TFIP11, TENT4A,
SMAP1, LGALS1, RMND1, GAPDH, WBP11, ERVW-1, EIF4EBP3, KHSRP, PPTC7, ERCC5, R3HDM1, SPACA7, SIAH1, UPF3B, KCNH8, RBM39, ATP2A3, CWC22, CDK19, HAUS5, GAK, RBBP7, ELF1, ABHD10, CASP1,
UPF2, NEDD1, CDC14A, SERTAD2, NCAPH, CWC27, FBXL2, POP1, MED14, TRRAP, TTI2, TRIM14, STAG2, TP53, PPP4R3A, POLR1A, SSB, CARHSP1, IL17A, SSNA1, TM4SF1, SCAF4, RAF1, AAR2, CCNC,
RARA, CCND3, PGRMC2, AIFM1, MZT2B, MTREX, HSPA4, SRSF7, PWP1, CEP63, NELFA, CYB5B, DNAH2, SDAD1, CEP85, SIN3A, CENPE, SRRM1, TBPL1, CCNB2, SERTAD3, TNK1
